Organism: Mus musculus
Source: MSigDB 2026.2.Mm, Mammalian Phenotype Ontology

Members (5):
- Foxl1 (forkhead box L1)
- Ercc5 (excision repair cross-complementing rodent repair deficiency, complementation group 5)
- Pex5 (peroxisomal biogenesis factor 5)
- Igf2bp1 (insulin-like growth factor 2 mRNA binding protein 1)
- Nkx2-3 (NK2 homeobox 3)

Set: MP_DELAYED_INTESTINE_DEVELOPMENT
slowed progression to a structurally mature intestine
Exact source: MP:0000478
